GO term: urate transmembrane transporter activity
Species: Sus scrofa
Database: Gene Ontology annotations
Description: Enables the transfer of urate from one side of a membrane to the other. Urate is the anion of uric acid, 2,6,8-trioxypurine, the end product of purine metabolism in certain mammals and the main excretory product in uricotelic animals.
Identifier: GO:0015143
Synonyms: uric acid transmembrane transporter activity
Parent terms: is a salt transmembrane transporter activity
Aspect: molecular function
Evidence codes: IBA biological aspect of ancestor; IEA electronic annotation; ISS sequence or structural similarity

Genes annotated directly (2):
- ABCG2A (ATP binding cassette subfamily G member 2A): enables, ISS
- SLC17A3 (solute carrier family 17 member 3): enables, IBA; IEA

Genes annotated directly: enables, IEA (5):
- SLC22A12 (solute carrier family 22 member 12)
- SLC2A9 (solute carrier family 2 member 9)
- SLC22A13 (solute carrier family 22 member 13)
- SLC17A4 (solute carrier family 17 member 4)
- SLC23A1 (solute carrier family 23 member 1)
